Organism: Aspergillus nidulans FGSC A4
Source: Gene Ontology annotations
Aspect: biological process
Evidence codes: IEA electronic annotation

Genes annotated directly (1):
- nctB (negative cofactor 2 transcription regulator complex subunit NCB2): involved in, IEA

GO term: negative regulation of RNA polymerase II transcription preinitiation complex assembly
Any process that stops, prevents, or reduces the frequency, rate or extent of RNA polymerase II transcriptional preinitiation complex assembly.
Identifier: GO:0017055
Synonyms: down regulation of RNA polymerase II transcriptional preinitiation complex assembly; down-regulation of RNA polymerase II transcriptional preinitiation complex assembly; downregulation of RNA polymerase II transcriptional preinitiation complex assembly; negative regulation of RNA polymerase II transcriptional pre-initiation complex assembly; negative regulation of RNA polymerase II transcriptional pre-initiation complex biosynthesis; negative regulation of RNA polymerase II transcriptional preinitiation complex assembly
Parent terms: is a negative regulation of protein-containing complex assembly; is a regulation of RNA polymerase II transcription preinitiation complex assembly; is a negative regulation of transcription initiation by RNA polymerase II
Regulates: negatively regulates RNA polymerase II preinitiation complex assembly
